conjunctivitis
Rattus norvegicus, Alliance of Genome Resources disease annotations

A conjunctival disease characterized by an inflammation of the conjunctiva, the outermost layer of the eye and the inner surface of the eyelids.

Identifier: DOID:6195
Synonyms: conjunctivitides
Parent terms: is a conjunctival disease
Child terms with annotated genes: plasminogen deficiency type I (1); chronic conjunctivitis (21); keratoconjunctivitis (7); bacterial conjunctivitis (15)
Evidence codes: IDA direct assay; IEA electronic annotation; IEP expression pattern

Associated genes (5):
- Plg (plasminogen): implicated via orthology, IEA based on PLG (Hsa)
- C3 (complement C3): marker via orthology, IEA based on C3 (Hsa)
- Cfb (complement factor B): marker via orthology, IEA based on CFB (Hsa)
- Mmp2 (matrix metallopeptidase 2): implicated, IDA PMID:23378729
- Ptafr (platelet-activating factor receptor): marker, IEP PMID:15735601

Further genes annotated to more specific terms (41):
Ccl11, Ccl12, Ccl5, Ccl7, Ccr5, Col1a1, Fas, H2-m10.6l, Icam1, Ifng, Il10, Il13, Il17a, Il1rn, Il4r, Il6, Irf1, Lamp2, Lck, Maml1, Muc1, Muc16, Muc2, Muc4, Muc5ac,
Pla2g2a, RT1-A1, RT1-A2, RT1-CE1, RT1-CE11, RT1-CE14, RT1-CE16, RT1-CE2, RT1-M10-ps4, RT1-M2, RT1-S3, Tlr2, Tlr4, Tlr9, Tnc, Tnf
